Transcription factor: NANOG (Nanog homeobox)
Species: Homo sapiens
Database: ChEA3 tissue library, circulatory
Content: genes co-expressed with the factor in samples of this tissue

Co-expressed genes (300):
NPFFR1, CYP4F8, KLHL33, ZNF665, KCNA7, SAG, LRRC74B, OPRD1, TOGARAM2, FAM227A, C5AR2, CA5A, GPLD1, FRRS1L, CTC-281F24.3, RP11-111M22.2, FBXO27, MCF2L2, METTL21A, PGBD4, ZNF556, ZNF969P, FBXO48, KIR3DX1, WDR31,
ZNF713, SUZ12P1, ZNF382, ZNF527, CHRNA7, KIF6, LILRA2, EML6, GIPR, SEC14L6, FAM221A, SLC24A4, RSKR, ZNF891, AP003068.18, SH2D3A, HCAR1, ZNF101, SPIB, AC010287.1, ZNF383, SFXN2, MDM4, ANKS4B, SLC14A2,
ZNF273, RP11-307A17.2, CFAP97D1, ZNF674, GPR85, GPR83, RHD, HLA-DQA1, HYKK, SLC35E3, SLC30A2, CYP3A5, TCEANC, CTCFL, SCIN, DMAC2L, SDK2, MEIOC, C3orf70, HYCC2, PLXDC1, PIAS2, TMEM266, AP4S1, ZC3H12D,
TCF23, AC156455.2, GREB1, CYP1A2, PLA2G2D, CDC20B, SEPTIN14, ZNF493, ZNF660, UPB1, ADGRF1, CATSPER2, ZNF835, SRGAP3, RP11-10O17.1, RP11-586D19.1, ZNF566, SLC4A5, NCMAP, PLA2G4D, RP11-1016B18.1, ADCY2, ZNF826P, RP11-762H8.2, FOXL2NB,
RO60, NUGGC, UQCRHL, ZKSCAN3, VENTX, TFAP4, SLC27A5, CHST12, MMS22L, RP5-1198O20.5, ETNK1, RP11-231P20.2, CROCCP3, TMEM213, UBE2W, TMC4, PTAFR, ZNF345, ARIH1, TRIM73, CCR4, SPN, RC3H1, WFDC1, ERBB3,
PDE6A, GPM6B, SLC30A4, ZNF121, C16orf54, SHISAL2A, C15orf40, KCNJ15, TRAPPC2, ZNF385D, TMEM236, ATXN3, PRDM7, TRMT9B, TRIM72, FZD3, ZBTB8B, SEC14L5, ZNF7, CFAP68, HSPBAP1, ASB3, RPS6KA5, PDE1B, ZNF793,
SPIRE2, GYG2P1, DENND2C, CHDH, CA5B, ZNF774, MOGAT3, CATSPERG, DISP2, GDPGP1, AKAP5, SCAND2P, DNAL1, ZNF396, ABHD18, CFAP92, C12orf60, ZNF540, C3orf62, PTBP2, CEP43, SMYD4, FBXL20, GCNT3, SSTR2,
CNOT2, CSMD3, ZNF385C, MYCBPAP, MLANA, CLEC7A, RFFL, TTYH1, ZNG1C, ADGRD2, ASPA, MAP3K13, ETFBKMT, VWA5B1, IDO2, EXOSC6, AC007040.11, RNF157, ZBP1, ZNF431, TMEM33, FLVCR1, PTGES3L, GTF2IRD2, GLB1L3,
RP11-169L17.3, TSPAN19, ARL17B, GSTO2, RNASEH2B, RASSF6, SLC36A2, NPM1P40, GON4L, RP5-1000K24.2, PSG2, TSLIG3C, SFI1, PRSS27, BDH1, PCDHGA8, ATP1B2, TSPAN10, INAVA, CDKL1, SAR1B, MARVELD2, BTBD7P1, MYO18A, UGT1A1,
WDR17, ZNF568, TNRC6B, SRGAP1, NCOA1, ZNF430, NCALD, ZNF652, NAPG, OPRM1, MRPL42, DLEU1, MYO15A, NEK5, CDH7, ANXA13, RIPOR2, GDAP2, ZNF208, MRPS17P1, SRARP, GRAMD4P3, IYD, MARVELD3, RP11-648O15.1,
ZNF844, C4orf36, BACH2, CD38, ESR2, RIC3, LRRC19, CXCL14, ZNF419, ACSF3, GPM6A, ALG14, BCORP1, C2orf81, TYW5, CD226, GANC, XPNPEP3, PSD4, PTCHD1, TTC39B, TMEM116, PCBD2, HOGA1, SLC71A3P,
NUBPL, YWHAQP5, TCEANC2, FOXP1, PAPOLG, VASH2, ZNF8, KCNJ14, FBXL18, C1orf167, MAS1, SACK1F, WDR93, FCAR, ZNF662, RP11-286N22.8, RP4-701O16.5, ME2, MGAT4C, NT5DC3, PAAF1, ZBTB25, AC000367.1, BMPR1B, DUSP28
